Organism: Homo sapiens
Source: Harmonizome dataset GO Biological Process Annotations 2023
Set type: biological process
Association: gene-biological process associations from curated gene annotations
Measurement: association by literature curation

Genes (89):
PTPRR, DUSP10, PTPRO, TRIB1, SNCA, CEP85, THY1, LRP5, YWHAG, ACP4, GSKIP, SPRED1, TRIB3, SLC8A3, LILRB4, NPM1, PRKRIP1, ADAR, SRCIN1, WWTR1, GSTP1, CDKN1C, TRIM27, SLC8A1, NF1,
PRKAG2, PTPRB, DVL1, CORO1C, DBNDD2, TAF7, CHP1, SFN, CAMK2N1, PTPN1, PTPRC, PYCARD, DAB2IP, GNAQ, CDK5RAP3, QARS1, TESK1, MVP, TSC2, RTRAF, DEPTOR, PTK6, GADD45A, EPHA1, AKT1S1,
PPM1E, CDKN1B, TRIB2, HYAL2, DTNBP1, RB1, ABL1, EPHB2, PTPRT, CDKN1A, SH3BP5, HSPB1, CAMK2N2, DBNDD1, WARS1, DUSP19, PDPK1, LRP6, PARK7, TARBP2, CEP43, PPIA, PPM1F, PYDC1, CEACAM1,
SMCR8, SH3BP5L, MACROH2A1, SORL1, ADARB1, CAV1, PAK2, UBASH3B, AKT1, ITGB1BP1, CAV3, INPP5K, IFNG, DUSP3

Gene list: negative regulation of protein kinase activity
Any process that stops, prevents, or reduces the frequency, rate or extent of protein kinase activity. (Gene Ontology, GO_0006469)
Link: http://amigo.geneontology.org/amigo/term/GO_0006469
